# Sox2 (SRY (sex determining region Y)-box 2) (part 5 of 5)

Organism: Mus musculus
Source: TFLink, small- and large-scale evidence

Targets, continued:
Smn1, Smndc1, Smo, Smoc1, Smoc2, Smok2b, Smox, Smpd1, Smpd2, Smpd3, Smpd4, Smpd5, Smpdl3a, Smpdl3b, Sms, Smtn, Smtnl1, Smtnl2, Smu1, Smug1, Smurf1, Smurf2, Smyd1, Smyd2, Smyd3,
Smyd4, Smyd5, Snai1, Snai2, Snai3, Snap23, Snap25, Snap29, Snap47, Snap91, Snapc1, Snapc2, Snapc3, Snapc4, Snapc5, Snapin, Snca, Sncaip, Sncb, Sncg, Snd1, Sned1, Snf8, Snhg11, Snhg16,
Snip1, Snn, Snorc, Snph, Snrk, Snrnp200, Snrnp25, Snrnp27, Snrnp35, Snrnp40, Snrnp48, Snrnp70, Snrpa, Snrpa1, Snrpb, Snrpb2, Snrpc, Snrpd1, Snrpd2, Snrpd3, Snrpe, Snrpf, Snrpg, Snrpn, Snta1,
Sntb1, Sntb2, Sntg1, Sntg2, Sntn, Snu13, Snupn, Snurf, Snw1, Snx1, Snx10, Snx11, Snx12, Snx13, Snx14, Snx15, Snx16, Snx17, Snx18, Snx19, Snx2, Snx20, Snx21, Snx22, Snx24,
Snx25, Snx27, Snx29, Snx3, Snx30, Snx31, Snx32, Snx33, Snx4, Snx5, Snx6, Snx7, Snx8, Snx9, Soat1, Soat2, Sobp, Socs1, Socs2, Socs3, Socs4, Socs5, Socs6, Socs7, Sod1,
Sod2, Sod3, Sofu1, Sohlh1, Son, Sorbs1, Sorbs2, Sorbs3, Sorcs1, Sorcs2, Sorcs3, Sord, Sorl1, Sort1, Sos1, Sos2, Sostdc1, Sowaha, Sowahb, Sowahc, Sowahd, Sox1, Sox10, Sox11, Sox12,
Sox13, Sox14, Sox15, Sox17, Sox18, Sox2, Sox21, Sox30, Sox4, Sox5, Sox6, Sox7, Sox8, Sox9, Sp1, Sp100, Sp110, Sp140l2, Sp2, Sp3, Sp4, Sp5, Sp6, Sp7, Sp8,
Sp9, Spa17, Spaar, Spaca4, Spaca6, Spaca7, Spaca7b, Spaca9, Spag1, Spag11, Spag16, Spag4, Spag5, Spag6, Spag7, Spag8, Spag9, Spanxn4, Sparc, Sparcl1, Spart, Spast, Spata1, Spata13, Spata17,
Spata18, Spata2, Spata20, Spata21, Spata22, Spata24, Spata25, Spata2l, Spata3, Spata31, Spata31d1a, Spata31d1d, Spata31d1e, Spata31e2, Spata31e3, Spata32, Spata33, Spata4, Spata45, Spata6, Spata6l, Spata7, Spatc1, Spats1, Spats2,
Spats2l, Spc24, Spc25, Spcs1, Spcs2, Spcs3, Spdef, Spdl1, Spdya, Spdye4a, Spdye4b, Spdye4c, Specc1, Specc1l, Speer2, Spef1, Spef1l, Spef2, Speg, Spem1, Spem2, Spesp1, Spg11, Spg21, Spg7,
Sphk1, Sphk2, Sphkap, Spi1, Spib, Spic, Spice1, Spidr, Spin1, Spin4, Spindoc, Spink1, Spink10, Spink13, Spink14, Spink2, Spink4, Spink5, Spink6, Spint1, Spint2, Spint4, Spint5, Spire1, Spire2,
Spmap2, Spmap2l, Spmip10, Spmip11, Spmip2, Spmip6, Spmip7, Spmip8, Spmip9, Spn, Spns1, Spns2, Spns3, Spo11, Spock1, Spock2, Spock3, Spon1, Spon2, Spop, Spopl, Spout1, Spp1, Spp2, Sppl2a,
Sppl2b, Sppl3, Spr, Spred1, Spred2, Spred3, Spring1, Sprn, Sprr1a, Sprr2b, Sprr2j-ps, Sprr2k, Sprr3, Sprtn, Spry1, Spry2, Spry4, Spryd3, Spryd4, Spryd7, Spsb1, Spsb2, Spsb3, Spsb4, Spta1,
Sptan1, Sptb, Sptbn1, Sptbn2, Sptbn4, Sptlc1, Sptlc2, Sptlc3, Sptssa, Sptssb, Spty2d1, Spx, Spz1, Sqle, Sqor, Sqstm1, Sra1, Srarp, Srbd1, Src, Srcap, Srcin1, Srd5a1, Srd5a2, Srd5a3,
Srebf1, Srebf2, Srek1, Srek1ip1, Srf, Srfbp1, Srgap1, Srgap2, Srgap3, Srgn, Sri, Srl, Srm, Srms, Srp14, Srp19, Srp68, Srp72, Srp9, Srpk1, Srpk2, Srpk3, Srpra, Srprb, Srr,
Srrd, Srrm1, Srrm2, Srrm3, Srrm4, Srrt, Srsf1, Srsf10, Srsf11, Srsf12, Srsf2, Srsf3, Srsf4, Srsf5, Srsf6, Srsf7, Srsf9, Srxn1, Ss18, Ss18l1, Ss18l2, Ssb, Ssbp1, Ssbp2, Ssbp3,
Ssbp4, Ssc4d, Ssc5d, Ssh1, Ssh2, Ssh3, Ssmem1, Ssna1, Sspn, Sspo, Ssr1, Ssr2, Ssr3, Ssr4, Ssrp1, Sst, Sstr1, Sstr2, Sstr3, Sstr4, Sstr5, Ssu2, Ssu72, Ssx2ip, Ssxa1,
St13, St14, St18, St3gal2, St3gal3, St3gal4, St3gal5, St3gal6, St6gal1, St6gal2, St6galnac1, St6galnac2, St6galnac3, St6galnac4, St6galnac5, St6galnac6, St7, St7l, St8sia1, St8sia2, St8sia3, St8sia4, St8sia5, St8sia6, Stab1,
Stab2, Stac, Stac2, Stac3, Stag1, Stag2, Stag3, Stam, Stam2, Stambp, Stambpl1, Stap2, Star, Stard10, Stard13, Stard3, Stard3nl, Stard4, Stard5, Stard6, Stard7, Stard8, Stard9, Stat3, Stat5a,
Stat5b, Stat6, Stau1, Stau2, Stbd1, Stc1, Stc2, Steap1, Steap2, Steap3, Steap4, Stfa3, Stil, Stim1, Stim2, Stimate, Sting1, Stip1, Stk10, Stk11, Stk11ip, Stk16, Stk17b, Stk24, Stk25,
Stk26, Stk3, Stk31, Stk32a, Stk32b, Stk32c, Stk33, Stk35, Stk36, Stk38, Stk38l, Stk39, Stk4, Stk40, Stkld1, Stmn1, Stmn2, Stmnd1, Stn1, Stom, Stoml1, Stoml2, Ston1, Ston2, Stox1,
Stox2, Stpg1, Stpg2, Stpg4, Stra6, Stra6l, Stra8, Strada, Stradb, Strap, Strbp, Strc, Strip1, Strip2, Strit1, Strn, Strn3, Strn4, Stt3a, Stt3b, Stub1, Stum, Stx11, Stx12, Stx16,
Stx17, Stx18, Stx19, Stx1a, Stx1b, Stx2, Stx3, Stx4a, Stx5a, Stx6, Stx7, Stx8, Stxbp1, Stxbp2, Stxbp3, Stxbp4, Stxbp5, Stxbp5l, Stxbp6, Styk1, Styx, Styxl1, Sub1, Sucla2, Suclg1,
Suclg2, Sucnr1, Suco, Suds3, Sufu, Sugct, Sugp1, Sugp2, Sugt1, Sulf1, Sulf2, Sult1a1, Sult1b1, Sult1c2, Sult1d1, Sult2b1, Sult4a1, Sult5a1, Sult6b1, Sult6b2, Sumf1, Sumf2, Sumo1, Sumo2, Sumo3,
Sun1, Sun2, Sun3, Sun5, Suox, Supt16, Supt20, Supt3, Supt4a, Supt5, Supt6, Supt7l, Supv3l1, Surf1, Surf2, Surf4, Surf6, Susd1, Susd2, Susd3, Susd4, Susd5, Susd6, Suv39h1, Suv39h2,
Suz12, Sv2a, Sv2b, Sv2c, Sval2, Svbp, Svep1, Svil, Svip, Svop, Svs4, Svs5, Svs6, Swap70, Swi5, Swsap1, Swt1, Syap1, Sybu, Syce1, Syce1l, Syce2, Syce3, Sycp1, Sycp2,
Sycp2l, Sycp3, Syde1, Syde2, Syf2, Syk, Sympk, Syn1, Syn2, Syn3, Syna, Sync, Syncrip, Syndig1, Syndig1l, Syne1, Syne2, Syne3, Syne4, Syngap1, Syngr1, Syngr2, Syngr3, Syngr4, Synj1,
Synj2, Synj2bp, Synm, Synpo, Synpo2, Synpr, Synrg, Syp, Sypl1, Sypl2, Sys1, Syt1, Syt10, Syt11, Syt12, Syt14, Syt15, Syt16, Syt17, Syt2, Syt3, Syt4, Syt5, Syt6, Syt7,
Syt8, Syt9, Sytl1, Sytl2, Syvn1, Szrd1, Szt2, T, Taar2, Taar5, Taar6, Taar7f, Tab1, Tab2, Tab3, Tac1, Tac4, Tacc1, Tacc2, Tacc3, Taco1, Tacr1, Tacr2, Tacstd2, Tada1,
Tada2a, Tada2b, Tada3, Taf1, Taf10, Taf11, Taf12, Taf13, Taf15, Taf1a, Taf1b, Taf1c, Taf1d, Taf3, Taf4, Taf4b, Taf5, Taf5l, Taf6, Taf6l, Taf7, Taf8, Taf9, Taf9b, Tafa2,
Tafa3, Tafa4, Tafa5, Tagln, Tagln2, Tagln3, Tal1, Tal2, Taldo1, Tamalin, Tamm41, Tanc1, Tanc2, Tango2, Tango6, Tank, Taok1, Taok2, Taok3, Tap1, Tap2, Tapbp, Tapbpl, Tapt1, Tarbp1,
Tarbp2, Tardbp, Tars1, Tars2, Tars3, Tas1r1, Tas1r2, Tas1r3, Tas2r103, Tas2r104, Tas2r114, Tas2r117, Tas2r120, Tas2r136, Tas2r137, Tas2r138, Tasor, Tasor2, Tasp1, Tatdn1, Tatdn2, Tatdn3, Tax1bp1, Tax1bp3, Taz,
Tbata, Tbc1d1, Tbc1d10a, Tbc1d10b, Tbc1d10c, Tbc1d12, Tbc1d13, Tbc1d14, Tbc1d15, Tbc1d16, Tbc1d17, Tbc1d19, Tbc1d2, Tbc1d20, Tbc1d21, Tbc1d22a, Tbc1d22b, Tbc1d23, Tbc1d24, Tbc1d25, Tbc1d2b, Tbc1d31, Tbc1d32, Tbc1d4, Tbc1d5,
Tbc1d7, Tbc1d8, Tbc1d8b, Tbc1d9, Tbc1d9b, Tbca, Tbcb, Tbcc, Tbccd1, Tbcd, Tbce, Tbcel, Tbck, Tbk1, Tbkbp1, Tbl1x, Tbl1xr1, Tbl2, Tbl3, Tbp, Tbpl1, Tbpl2, Tbr1, Tbrg1, Tbrg4,
Tbx1, Tbx15, Tbx18, Tbx19, Tbx2, Tbx20, Tbx21, Tbx3, Tbx4, Tbx5, Tbx6, Tbxa2r, Tbxas1, Tc2n, Tcaf1, Tcaf2, Tcaim, Tcam1, Tcap, Tcea1, Tcea2, Tcea3, Tceal1, Tceal3, Tceal5,
Tceal8, Tceal9, Tceanc, Tceanc2, Tcerg1, Tcerg1l, Tcf12, Tcf15, Tcf19, Tcf20, Tcf24, Tcf25, Tcf3, Tcf4, Tcf7, Tcf7l2, Tcfl5, Tchh, Tchp, Tcim, Tcirg1, Tcl1, Tcn2, Tcof1, Tcp1,
Tcp10c, Tcp11, Tcp11l1, Tcp11l2, Tcp11x2, Tcstv1a, Tcta, Tcte2, Tctn1, Tctn3, Tdg, Tdh, Tdp1, Tdp2, Tdpoz3, Tdrd1, Tdrd12, Tdrd3, Tdrd5, Tdrd6, Tdrd7, Tdrd9, Tdrkh, Tdrp, Tead2,
Tead3, Tec, Tecpr1, Tecpr2, Tecr, Tecrl, Tecta, Tectb, Tedc1, Tedc2, Teddm1a, Teddm1b, Teddm2, Tef, Tefm, Tek, Tekt1, Tekt2, Tekt5, Tektl1, Telo2, Ten1, Tenm1, Tenm2, Tenm3,
Tenm4, Tent2, Tent4a, Tent4b, Tent5a, Tent5b, Tent5c, Tent5d, Tep1, Tepsin, Terb1, Terb2, Terf1, Terf2, Terf2ip, Tert, Tes, Tesc, Tesk1, Tesk2, Tesmin, Tet1, Tet2, Tet3, Tex10,
Tex101, Tex11, Tex12, Tex13b, Tex13c2, Tex14, Tex15, Tex19.1, Tex2, Tex22, Tex24, Tex26, Tex261, Tex264, Tex29, Tex30, Tex35, Tex44, Tex46, Tex50, Tex52, Tex54, Tex55, Tex9, Tfam,
Tfap2b, Tfap2c, Tfap2d, Tfap2e, Tfap4, Tfb1m, Tfb2m, Tfcp2, Tfcp2l1, Tfdp1, Tfdp2, Tfe3, Tfeb, Tfec, Tff2, Tfg, Tfip11, Tfpi, Tfpi2, Tfpt, Tfr2, Tfrc, Tg, Tgds, Tgfa,
Tgfb1, Tgfb1i1, Tgfb2, Tgfb3, Tgfbi, Tgfbr1, Tgfbr2, Tgfbr3, Tgfbr3l, Tgfbrap1, Tgif1, Tgif2, Tgm1, Tgm2, Tgm3, Tgm4, Tgm5, Tgm6, Tgoln1, Tgs1, Tgtp1, Tgtp2, Th, Tha1, Thada,
Thap1, Thap11, Thap12, Thap2, Thap3, Thap4, Thap7, Thbd, Thbs1, Thbs2, Thbs3, Them4, Them5, Them6, Them7, Themis, Themis3, Thg1l, Thnsl1, Thnsl2, Thoc1, Thoc2, Thoc2l, Thoc3, Thoc6,
Thoc7, Thop1, Thpo, Thra, Thrap3, Thrb, Thsd1, Thsd4, Thsd7a, Thsd7b, Thtpa, Thumpd1, Thumpd2, Thumpd3, Thy1, Thyn1, Tia1, Tial1, Tiam1, Tiam2, Ticam1, Ticam2, Ticrr, Tifa, Tigar,
Tigd2, Tigd3, Tigd5, Tigit, Timcc, Timd2, Timd4, Timeless, Timm10, Timm10b, Timm13, Timm17a, Timm17b, Timm21, Timm22, Timm23, Timm29, Timm44, Timm50, Timm8a1, Timm8a2, Timm8b, Timm9, Timmdc1, Timp1,
Timp2, Timp3, Timp4, Tinag, Tinagl1, Tinf2, Tiparp, Tipin, Tiprl, Tirap, Tjap1, Tjp1, Tjp2, Tjp3, Tk1, Tk2, Tkfc, Tkt, Tktl2, Tlcd1, Tlcd2, Tlcd3a, Tlcd3b, Tlcd4, Tlcd5,
Tldc2, Tle1, Tle2, Tle3, Tle4, Tle5, Tle6, Tle7, Tlk1, Tlk2, Tll1, Tll2, Tln1, Tln2, Tlnrd1, Tlr1, Tlr11, Tlr2, Tlr3, Tlr4, Tlr5, Tlx2, Tlx3, Tm2d1, Tm2d2,
Tm2d3, Tm4sf1, Tm4sf19, Tm4sf20, Tm4sf5, Tm6sf1, Tm6sf2, Tm7sf2, Tm7sf3, Tm9sf1, Tm9sf2, Tm9sf3, Tm9sf4, Tm9sf5, Tma16, Tma7, Tmbim1, Tmbim4, Tmbim6, Tmbim7, Tmc1, Tmc2, Tmc3, Tmc4, Tmc5,
Tmc6, Tmc7, Tmc8, Tmcc1, Tmcc2, Tmcc3, Tmco1, Tmco4, Tmco6, Tmed1, Tmed10, Tmed11, Tmed2, Tmed3, Tmed4, Tmed5, Tmed6, Tmed7, Tmed8, Tmed9, Tmeff1, Tmeff2, Tmem100, Tmem101, Tmem102,
Tmem106a, Tmem106b, Tmem106c, Tmem107, Tmem108, Tmem109, Tmem11, Tmem114, Tmem115, Tmem116, Tmem117, Tmem119, Tmem120a, Tmem120b, Tmem121b, Tmem123, Tmem125, Tmem126a, Tmem126b, Tmem127, Tmem128, Tmem129, Tmem130, Tmem131, Tmem131l,
Tmem132a, Tmem132b, Tmem132c, Tmem132d, Tmem132e, Tmem135, Tmem138, Tmem139, Tmem140, Tmem141, Tmem143, Tmem144, Tmem145, Tmem147, Tmem14a, Tmem14c, Tmem150a, Tmem150c, Tmem151a, Tmem151b, Tmem154, Tmem156, Tmem158, Tmem160, Tmem161a,
Tmem161b, Tmem163, Tmem164, Tmem165, Tmem167, Tmem167b, Tmem168, Tmem169, Tmem170, Tmem170b, Tmem171, Tmem175, Tmem176a, Tmem176b, Tmem177, Tmem178, Tmem178b, Tmem179, Tmem179b, Tmem18, Tmem183a, Tmem184a, Tmem184b, Tmem184c, Tmem185a,
Tmem185b, Tmem186, Tmem19, Tmem190, Tmem191, Tmem192, Tmem196, Tmem198, Tmem198b, Tmem200a, Tmem200b, Tmem200c, Tmem201, Tmem202, Tmem203, Tmem204, Tmem205, Tmem208, Tmem209, Tmem210, Tmem212, Tmem214, Tmem216, Tmem217, Tmem217b,
Tmem218, Tmem219, Tmem220, Tmem221, Tmem222, Tmem223, Tmem229a, Tmem229b, Tmem230, Tmem231, Tmem232, Tmem233, Tmem234, Tmem235, Tmem237, Tmem238, Tmem238l, Tmem239, Tmem240, Tmem242, Tmem243, Tmem245, Tmem247, Tmem248, Tmem25,
Tmem253, Tmem255b, Tmem256, Tmem258, Tmem259, Tmem26, Tmem260, Tmem263, Tmem265, Tmem266, Tmem267, Tmem268, Tmem269, Tmem270, Tmem271rt, Tmem275, Tmem278, Tmem33, Tmem35a, Tmem35b, Tmem37, Tmem38a, Tmem38b, Tmem39a, Tmem39b,
Tmem40, Tmem41a, Tmem41b, Tmem42, Tmem43, Tmem44, Tmem45a, Tmem47, Tmem50a, Tmem50b, Tmem51, Tmem52, Tmem53, Tmem54, Tmem59, Tmem59l, Tmem60, Tmem62, Tmem63a, Tmem63b, Tmem63c, Tmem64, Tmem65, Tmem67, Tmem68,
Tmem69, Tmem70, Tmem72, Tmem74, Tmem74b, Tmem79, Tmem80, Tmem81, Tmem82, Tmem86a, Tmem86b, Tmem87a, Tmem87b, Tmem88, Tmem89, Tmem8b, Tmem9, Tmem91, Tmem94, Tmem95, Tmem97, Tmem98, Tmem9b, Tmf1, Tmie,
Tmigd1, Tmod1, Tmod2, Tmod3, Tmod4, Tmpo, Tmppe, Tmprss11b, Tmprss11c, Tmprss11d, Tmprss11e, Tmprss11f, Tmprss11g, Tmprss12, Tmprss13, Tmprss2, Tmprss3, Tmprss4, Tmprss5, Tmprss6, Tmprss7, Tmsb10, Tmsb15a, Tmsb15b1, Tmsb15l,
Tmsb4x, Tmt1a, Tmt1a2, Tmt1a3, Tmtc1, Tmtc2, Tmtc3, Tmtc4, Tmub1, Tmub2, Tmx1, Tmx2, Tmx3, Tmx4, Tnc, Tnf, Tnfaip1, Tnfaip2, Tnfaip3, Tnfaip6, Tnfaip8, Tnfaip8l1, Tnfaip8l2, Tnfaip8l3, Tnfrsf10b,
Tnfrsf11a, Tnfrsf11b, Tnfrsf12a, Tnfrsf13b, Tnfrsf13c, Tnfrsf14, Tnfrsf17, Tnfrsf18, Tnfrsf19, Tnfrsf1a, Tnfrsf1b, Tnfrsf21, Tnfrsf22, Tnfrsf23, Tnfrsf25, Tnfrsf26, Tnfrsf4, Tnfrsf8, Tnfrsf9, Tnfsf10, Tnfsf11, Tnfsf12, Tnfsf13, Tnfsf13b, Tnfsf14,
Tnfsf18, Tnfsf4, Tnfsf8, Tnfsf9, Tnfsfm13, Tnik, Tnip1, Tnip2, Tnip3, Tnk1, Tnk2, Tnks, Tnks2, Tnn, Tnni1, Tnni2, Tnni3, Tnnt1, Tnnt2, Tnnt3, Tnp2, Tnpo1, Tnpo2, Tnpo3, Tnrc18,
Tnrc6a, Tnrc6b, Tnrc6c, Tns1, Tns2, Tns3, Tns4, Tnxb, Tob1, Tob2, Toe1, Togaram1, Togaram2, Tollip, Tom1, Tom1l1, Tom1l2, Tomm20, Tomm22, Tomm34, Tomm40, Tomm40l, Tomm5, Tomm6, Tomm7,
Tomm70a, Tomt, Top1, Top1mt, Top2a, Top2b, Top3a, Top3b, Top6bl, Topaz1, Topbp1, Topors, Toporsl, Tor1a, Tor1aip1, Tor1aip2, Tor1b, Tor2a, Tor3a, Tor4a, Tox, Tox2, Tox3, Tox4, Tpbg,
Tpbgl, Tpcn1, Tpcn2, Tpd52, Tpd52l1, Tpd52l2, Tpgs1, Tpgs2, Tph1, Tph2, Tpi1, Tpk1, Tpm1, Tpm2, Tpm3, Tpm4, Tpmt, Tpp1, Tpp2, Tppp, Tppp3, Tpr, Tpra1, Tprg1, Tprg1l,
Tprkb, Tprn, Tpsab1, Tpsb2, Tpsg1, Tpst1, Tpst2, Tpt1, Tpx2, Tra2a, Tra2b, Trabd, Trabd2b, Tradd, Traf1, Traf2, Traf3, Traf3ip2, Traf3ip3, Traf4, Traf5, Traf6, Traf7, Trafd1, Traip,
Traj21, Traj22, Traj23, Traj24, Traj25, Traj26, Traj27, Traj28, Traj29, Traj31, Traj32, Traj38, Traj50, Traj53, Traj58, Traj6, Trak1, Trak2, Tram1, Tram1l1, Tram2, Trank1, Trap1, Trap1a, Trappc1,
Trappc10, Trappc11, Trappc12, Trappc13, Trappc14, Trappc2, Trappc2b, Trappc2l, Trappc3, Trappc3l, Trappc4, Trappc5, Trappc6a, Trappc6b, Trappc8, Trappc9, Trav1, Trav12-2, Trav13-2, Trav17, Trav18, Trav3-1, Trav5-1, Trav6-2, Trav6-4,
Trav6d-4, Trav7-3, Trbj1-5, Trbj1-6, Trbj1-7, Trbj2-1, Trbj2-2, Trbv12-1, Trbv12-2, Trbv19, Trbv2, Trbv23, Trbv31, Trbv5, Trdmt1, Trdv1, Treh, Trem1, Trem2, Trem3, Treml1, Treml2, Treml4, Trex1, Trex2,
Trf, Trgc3, Trgv1, Trgv2, Trgv7, Trh, Trhde, Trhr, Trhr2, Triap1, Trib1, Trib2, Trib3, Tril, Trim11, Trim12a, Trim12c, Trim13, Trim14, Trim15, Trim16, Trim17, Trim2, Trim21, Trim23,
Trim24, Trim25, Trim26, Trim27, Trim28, Trim29, Trim3, Trim30b, Trim31, Trim32, Trim34a, Trim34b, Trim35, Trim36, Trim37, Trim39, Trim41, Trim44, Trim45, Trim46, Trim47, Trim50, Trim52, Trim54, Trim55,
Trim56, Trim59, Trim6, Trim62, Trim63, Trim65, Trim66, Trim67, Trim68, Trim69, Trim7, Trim71, Trim72, Trim8, Trim80, Trim9, Triml2, Trio, Triobp, Trip10, Trip11, Trip12, Trip13, Trip4, Trip6,
Triqk, Trir, Trit1, Trmo, Trmt1, Trmt10a, Trmt10b, Trmt10c, Trmt11, Trmt112, Trmt13, Trmt1l, Trmt2a, Trmt2b, Trmt44, Trmt5, Trmt6, Trmt61a, Trmt9b, Trmu, Trnau1ap, Trnp1, Trnt1, Tro, Troap,
Trp53, Trp53bp1, Trp53bp2, Trp53i11, Trp53i13, Trp53inp1, Trp53inp2, Trp53rka, Trp53rkb, Trp53tg5, Trp73, Trpa1, Trpc1, Trpc2, Trpc3, Trpc4, Trpc4ap, Trpc6, Trpc7, Trpd52l3, Trpm1, Trpm2, Trpm3, Trpm4, Trpm5,
Trpm6, Trpm7, Trpm8, Trps1, Trpt1, Trpv1, Trpv2, Trpv3, Trpv4, Trpv5, Trrap, Trub1, Trub2, Try5, Tsacc, Tsc1, Tsc2, Tsc22d1, Tsc22d2, Tsc22d3, Tsc22d4, Tsen15, Tsen2, Tsen34, Tsen54,
Tsfm, Tsg101, Tsga10, Tsga10ip, Tshr, Tshz1, Tshz2, Tshz3, Tsks, Tsku, Tsn, Tsnax, Tsnaxip1, Tspan1, Tspan11, Tspan12, Tspan13, Tspan14, Tspan15, Tspan17, Tspan18, Tspan2, Tspan3, Tspan31, Tspan32,
Tspan33, Tspan4, Tspan5, Tspan6, Tspan7, Tspan8, Tspan9, Tspear, Tspo, Tspo2, Tspoap1, Tspyl1, Tspyl2, Tspyl3, Tspyl4, Tspyl5, Tsr1, Tsr2, Tsr3, Tssc4, Tssk1b, Tssk3, Tssk5, Tssk6, Tst,
Tstd1, Tstd2, Tstd3, Ttbk2, Ttc1, Ttc12, Ttc13, Ttc14, Ttc16, Ttc17, Ttc19, Ttc21a, Ttc21b, Ttc22, Ttc23, Ttc23l, Ttc24, Ttc27, Ttc28, Ttc29, Ttc3, Ttc32, Ttc33, Ttc34, Ttc36,
Ttc38, Ttc39a, Ttc39b, Ttc39c, Ttc39d, Ttc4, Ttc41, Ttc5, Ttc6, Ttc7, Ttc7b, Ttc8, Ttc9, Ttc9b, Ttc9c, Ttf1, Ttf2, Tti1, Tti2, Ttk, Ttl, Ttll1, Ttll10, Ttll11, Ttll12,
Ttll13, Ttll3, Ttll4, Ttll5, Ttll6, Ttll7, Ttll8, Ttll9, Ttn, Ttpa, Ttpal, Ttr, Ttyh1, Ttyh2, Ttyh3, Tub, Tuba1a, Tuba1b, Tuba1c, Tuba3a, Tuba4a, Tuba8, Tubal3, Tubb1, Tubb2a,
Tubb2b, Tubb3, Tubb4b, Tubb5, Tubb6, Tubd1, Tube1, Tubg1, Tubg2, Tubgcp2, Tubgcp3, Tubgcp4, Tubgcp5, Tubgcp6, Tufm, Tuft1, Tulp1, Tulp2, Tulp3, Tulp4, Tunar, Tusc1, Tusc2, Tusc3, Tut1,
Tut4, Tut7, Tvp23a, Tvp23b, Twf1, Twf2, Twist1, Twnk, Twsg1, Txlna, Txlnb, Txlng, Txn1, Txn2, Txndc11, Txndc12, Txndc15, Txndc16, Txndc17, Txndc2, Txndc5, Txndc9, Txnip, Txnl1, Txnl4a,
Txnl4b, Txnrd1, Txnrd2, Txnrd3, Tyk2, Tymp, Tyms, Tyro3, Tyrobp, Tysnd1, Tyw1, Tyw2, Tyw3, Tyw5, Tzmp1, U2af1, U2af1l4, U2af2, U2surp, U90926, Uaca, Uap1, Uap1l1, Uba1, Uba2,
Uba3, Uba5, Uba52, Uba6, Uba7, Ubac1, Ubac2, Ubald1, Ubald2, Ubap1, Ubap1l, Ubap2, Ubap2l, Ubash3a, Ubash3b, Ubb, Ubc, Ube2a, Ube2b, Ube2c, Ube2d1, Ube2d2a, Ube2d2b, Ube2d3, Ube2dnl1,
Ube2e1, Ube2e2, Ube2e3, Ube2f, Ube2fb, Ube2g1, Ube2g2, Ube2h, Ube2i, Ube2j1, Ube2j2, Ube2k, Ube2l3, Ube2l6, Ube2m, Ube2n, Ube2o, Ube2q1, Ube2q2, Ube2ql1, Ube2r2, Ube2s, Ube2t, Ube2u, Ube2v1,
Ube2v2, Ube2w, Ube2z, Ube3a, Ube3b, Ube3c, Ube3d, Ube4a, Ube4b, Ubfd1, Ubiad1, Ubl3, Ubl4a, Ubl4b, Ubl5, Ubl7, Ublcp1, Ubn1, Ubn2, Ubox5, Ubp1, Ubqln1, Ubqln2, Ubqln3, Ubqln4,
Ubr1, Ubr2, Ubr3, Ubr4, Ubr5, Ubr7, Ubtd1, Ubtd2, Ubxn1, Ubxn10, Ubxn11, Ubxn2a, Ubxn2b, Ubxn4, Ubxn6, Ubxn7, Ubxn8, Uchl1, Uchl3, Uchl4, Uchl5, Uck1, Uck2, Uckl1, Ucma,
Ucn, Ucn2, Ucn3, Ucp1, Ucp2, Uevld, Ufc1, Ufd1, Ufl1, Ufm1, Ufsp1, Ufsp2, Ugcg, Ugdh, Uggt1, Uggt2, Ugp2, Ugt1a1, Ugt1a2, Ugt1a6a, Ugt1a6b, Ugt8a, Uhmk1, Uhrf1, Uhrf2,
Uimc1, Ulbp1, Ulk1, Ulk2, Ulk4, Umad1, Umps, Unc119, Unc119b, Unc13a, Unc13b, Unc13c, Unc13d, Unc45a, Unc45b, Unc50, Unc5a, Unc5b, Unc5c, Unc5cl, Unc5d, Unc79, Unc80, Unc93b1, Uncx,
Ung, Unk, Unkl, Upb1, Upf1, Upf2, Upf3a, Upf3b, Upk1a, Upk1b, Upk2, Upk3a, Upk3bl, Upp1, Upp2, Uprt, Uqcc1, Uqcc2, Uqcc3, Uqcc4, Uqcc5, Uqcc6, Uqcr10, Uqcr11, Uqcrb,
Uqcrc1, Uqcrc2, Uqcrfs1, Uqcrh, Uqcrq, Urad, Urah, Urb1, Urb2, Urgcp, Uri1, Urm1, Uroc1, Urod, Uros, Usb1, Use1, Usf1, Usf2, Usf3, Ush1c, Ush1g, Ushbp1, Uso1, Usp1,
Usp10, Usp11, Usp12, Usp13, Usp14, Usp15, Usp16, Usp17le, Usp18, Usp19, Usp2, Usp20, Usp21, Usp22, Usp24, Usp25, Usp27x, Usp28, Usp29, Usp3, Usp30, Usp31, Usp32, Usp33, Usp34,
Usp35, Usp36, Usp37, Usp38, Usp39, Usp4, Usp40, Usp42, Usp43, Usp44, Usp45, Usp46, Usp47, Usp48, Usp49, Usp5, Usp50, Usp51, Usp53, Usp54, Usp6nl, Usp8, Usp9x, Uspl1, Ust,
Utf1, Utp11, Utp14a, Utp14b, Utp15, Utp18, Utp20, Utp23, Utp25, Utp3, Utp4, Utp6, Utrn, Uts2b, Uts2r, Uty, Uvrag, Uvssa, Uxs1, Uxt, Vac14, Vamp1, Vamp2, Vamp3, Vamp4,
Vamp5, Vamp8, Vamp9, Vangl1, Vangl2, Vapa, Vapb, Vars1, Vars2, Vash1, Vash2, Vasn, Vasp, Vat1, Vat1l, Vav1, Vav2, Vav3, Vax1, Vax2, Vbp1, Vcam1, Vcan, Vcf1, Vcf2,
Vcl, Vcp, Vcpip1, Vcpkmt, Vdac1, Vdac2, Vdac3, Vdr, Vegfa, Vegfb, Vegfc, Vegfd, Veph1, Vezf1, Vezt, Vgf, Vgll1, Vgll2, Vgll3, Vgll4, Vhl, Vil1, Vill, Vim, Vipas39,
Vipr1, Vipr2, Virma, Vit, Vkorc1, Vkorc1l1, Vldlr, Vma12, Vma21, Vma22, Vmac, Vmn1r179, Vmn1r181, Vmn1r192, Vmn1r198, Vmn1r21, Vmn1r210, Vmn1r214, Vmn1r217, Vmn1r219, Vmn1r223, Vmn1r224, Vmn1r230, Vmn1r28, Vmn1r39,
Vmn1r4, Vmn1r44, Vmn1r69, Vmn1r77, Vmn1r86, Vmn2r61, Vmn2r79, Vmn2r85, Vmn2r86, Vmn2r98, Vmn2r99, Vmo1, Vmp1, Vopp1, Vpreb1a, Vpreb3, Vps11, Vps13a, Vps13b, Vps13c, Vps13d, Vps16, Vps18, Vps25, Vps26a,
Vps26b, Vps26c, Vps28, Vps29, Vps33a, Vps33b, Vps35, Vps35l, Vps36, Vps37a, Vps37b, Vps37c, Vps37d, Vps39, Vps41, Vps45, Vps4a, Vps4b, Vps50, Vps51, Vps52, Vps53, Vps54, Vps72, Vps8,
Vps9d1, Vrk1, Vrk2, Vrk3, Vrtn, Vsig10, Vsig10l, Vsir, Vsnl1, Vstm2a, Vstm2b, Vstm2l, Vstm4, Vstm5, Vsx1, Vsx2, Vta1, Vtcn1, Vti1a, Vti1b, Vtn, Vwa1, Vwa2, Vwa3a, Vwa3b,
Vwa5a, Vwa5b1, Vwa5b2, Vwa7, Vwa8, Vwc2, Vwc2l, Vwce, Vwde, Vwf, Wac, Wap, Wapl, Wars1, Wars2, Was, Wasf1, Wasf2, Wasf3, Washc1, Washc2, Washc3, Washc4, Washc5, Wasl,
Wbp1, Wbp11, Wbp1l, Wbp2, Wbp2nl, Wbp4, Wdcp, Wdfy1, Wdfy2, Wdfy3, Wdhd1, Wdpcp, Wdr1, Wdr11, Wdr12, Wdr13, Wdr17, Wdr18, Wdr19, Wdr24, Wdr25, Wdr26, Wdr27, Wdr3, Wdr31,
Wdr33, Wdr35, Wdr36, Wdr37, Wdr38, Wdr4, Wdr41, Wdr43, Wdr44, Wdr45, Wdr45b, Wdr46, Wdr47, Wdr48, Wdr49, Wdr5, Wdr53, Wdr54, Wdr55, Wdr59, Wdr5b, Wdr6, Wdr62, Wdr64, Wdr7,
Wdr70, Wdr72, Wdr73, Wdr74, Wdr75, Wdr76, Wdr77, Wdr81, Wdr82, Wdr83, Wdr83os, Wdr86, Wdr89, Wdr90, Wdr91, Wdr93, Wdr95, Wdsub1, Wdtc1, Wee1, Wfdc1, Wfdc10, Wfdc11, Wfdc12, Wfdc15a,
Wfdc15b, Wfdc18, Wfdc2, Wfdc3, Wfdc6b, Wfdc8, Wfikkn1, Wfikkn2, Wfs1, Whamm, Whr1, Whrn, Wif1, Wipf1, Wipf2, Wipf3, Wipi1, Wipi2, Wiz, Wls, Wnk1, Wnk2, Wnk4, Wnt1, Wnt10a,
Wnt10b, Wnt11, Wnt16, Wnt2, Wnt2b, Wnt3, Wnt3a, Wnt4, Wnt5a, Wnt5b, Wnt6, Wnt7a, Wnt7b, Wnt8a, Wnt8b, Wnt9a, Wnt9b, Wrap53, Wrap73, Wrn, Wrnip1, Wsb1, Wsb2, Wscd1, Wscd2,
Wtap, Wtip, Wwc1, Wwc2, Wwox, Wwp1, Wwp2, Wwtr1, Xab2, Xaf1, Xbp1, Xdh, Xiap, Xirp1, Xk, Xkr4, Xkr5, Xkr6, Xkr7, Xkr8, Xkrx, Xndc1, Xntrpc, Xpa, Xpc,
Xpnpep1, Xpnpep2, Xpnpep3, Xpo1, Xpo4, Xpo5, Xpo6, Xpo7, Xpot, Xpr1, Xrcc1, Xrcc2, Xrcc3, Xrcc4, Xrcc5, Xrcc6, Xrn1, Xrn2, Xrra1, Xtbd1, Xxylt1, Xylt1, Xylt2, Yae1d1, Yaf2,
Yap1, Yars1, Yars2, Ybey, Ybx1, Ybx2, Ybx3, Ydjc, Yeats2, Yeats4, Yes1, Yif1a, Yif1b, Yipf1, Yipf2, Yipf3, Yipf4, Yipf5, Yipf6, Yjefn3, Yju2, Yju2b, Ykt6, Ylpm1, Yme1l1,
Yod1, Ypel1, Ypel2, Ypel3, Ypel4, Ypel5, Yrdc, Ythdc1, Ythdf1, Ythdf2, Ythdf3, Ywhab, Ywhae, Ywhag, Ywhah, Ywhaq, Ywhaz, Yy1, Yy2, Zap70, Zar1, Zbbx, Zbed3, Zbed4, Zbed6,
Zbp1, Zbtb1, Zbtb10, Zbtb11, Zbtb12, Zbtb14, Zbtb16, Zbtb17, Zbtb18, Zbtb2, Zbtb20, Zbtb21, Zbtb22, Zbtb24, Zbtb25, Zbtb26, Zbtb3, Zbtb32, Zbtb33, Zbtb34, Zbtb35, Zbtb37, Zbtb38, Zbtb39, Zbtb4,
Zbtb40, Zbtb41, Zbtb42, Zbtb43, Zbtb44, Zbtb45, Zbtb46, Zbtb47, Zbtb48, Zbtb49, Zbtb5, Zbtb6, Zbtb7a, Zbtb7b, Zbtb7c, Zbtb8a, Zbtb8b, Zbtb8os, Zbtb9, Zc2hc1a, Zc2hc1c, Zc3h10, Zc3h11a, Zc3h12a, Zc3h12b,
Zc3h12c, Zc3h12d, Zc3h13, Zc3h14, Zc3h15, Zc3h18, Zc3h3, Zc3h4, Zc3h6, Zc3h7a, Zc3h7b, Zc3h8, Zc3hav1, Zc3hav1l, Zc3hc1, Zc4h2, Zcchc10, Zcchc12, Zcchc13, Zcchc14, Zcchc17, Zcchc18, Zcchc2, Zcchc24, Zcchc3,
Zcchc4, Zcchc7, Zcchc8, Zcchc9, Zcrb1, Zcwpw1, Zdbf2, Zdhhc1, Zdhhc12, Zdhhc13, Zdhhc14, Zdhhc16, Zdhhc17, Zdhhc18, Zdhhc19, Zdhhc2, Zdhhc20, Zdhhc21, Zdhhc22, Zdhhc23, Zdhhc24, Zdhhc3, Zdhhc4, Zdhhc5, Zdhhc6,
Zdhhc7, Zdhhc8, Zdhhc9, Zeb1, Zeb2, Zer1, Zfand1, Zfand2a, Zfand2b, Zfand3, Zfand4, Zfand5, Zfand6, Zfas1, Zfat, Zfc3h1, Zfhx2, Zfhx3, Zfhx4, Zfp1, Zfp1002, Zfp1003, Zfp1005, Zfp1006, Zfp1007,
Zfp1008, Zfp101, Zfp105, Zfp106, Zfp109, Zfp11, Zfp110, Zfp111, Zfp112, Zfp113, Zfp114, Zfp119a, Zfp119b, Zfp12, Zfp120, Zfp128, Zfp13, Zfp141, Zfp142, Zfp143, Zfp146, Zfp148, Zfp157, Zfp160, Zfp169,
Zfp174, Zfp180, Zfp182, Zfp184, Zfp185, Zfp189, Zfp2, Zfp202, Zfp207, Zfp212, Zfp213, Zfp217, Zfp219, Zfp229, Zfp235, Zfp236, Zfp239, Zfp24, Zfp248, Zfp251, Zfp26, Zfp260, Zfp263, Zfp266, Zfp267,
Zfp268, Zfp27, Zfp273, Zfp275, Zfp276, Zfp277, Zfp28, Zfp280b, Zfp280c, Zfp280d, Zfp281, Zfp282, Zfp286, Zfp287, Zfp292, Zfp296, Zfp3, Zfp30, Zfp300, Zfp316, Zfp317, Zfp318, Zfp319, Zfp322a, Zfp324,
Zfp326, Zfp329, Zfp334, Zfp335, Zfp341, Zfp345, Zfp346, Zfp35, Zfp354a, Zfp354b, Zfp354c, Zfp358, Zfp36, Zfp362, Zfp365, Zfp366, Zfp367, Zfp369, Zfp36l1, Zfp36l2, Zfp37, Zfp382, Zfp383, Zfp384, Zfp385a,
Zfp385b, Zfp385c, Zfp386, Zfp39, Zfp395, Zfp397, Zfp398, Zfp40, Zfp407, Zfp408, Zfp41, Zfp410, Zfp414, Zfp418, Zfp420, Zfp422, Zfp423, Zfp426, Zfp428, Zfp429, Zfp438, Zfp442, Zfp444, Zfp446, Zfp449,
Zfp451, Zfp454, Zfp455, Zfp456, Zfp457, Zfp458, Zfp459, Zfp46, Zfp462, Zfp467, Zfp472, Zfp473, Zfp474, Zfp488, Zfp493, Zfp503, Zfp507, Zfp51, Zfp511, Zfp512, Zfp512b, Zfp513, Zfp516, Zfp518a, Zfp518b,
Zfp52, Zfp521, Zfp523, Zfp524, Zfp526, Zfp532, Zfp534, Zfp536, Zfp54, Zfp551, Zfp553, Zfp558, Zfp560, Zfp563, Zfp566, Zfp568, Zfp57, Zfp574, Zfp575, Zfp579, Zfp58, Zfp580, Zfp583, Zfp59, Zfp592,
Zfp593, Zfp595, Zfp597, Zfp598, Zfp599, Zfp60, Zfp600, Zfp605, Zfp606, Zfp607b, Zfp608, Zfp609, Zfp61, Zfp612, Zfp616, Zfp617, Zfp618, Zfp619, Zfp62, Zfp622, Zfp623, Zfp628, Zfp629, Zfp637, Zfp638,
Zfp639, Zfp64, Zfp641, Zfp644, Zfp646, Zfp647, Zfp65, Zfp652, Zfp653, Zfp655, Zfp658, Zfp661, Zfp663, Zfp664, Zfp667, Zfp668, Zfp672, Zfp677, Zfp68, Zfp687, Zfp688, Zfp689, Zfp69, Zfp691, Zfp692,
Zfp696, Zfp697, Zfp7, Zfp703, Zfp704, Zfp706, Zfp707, Zfp708, Zfp709, Zfp710, Zfp711, Zfp712, Zfp715, Zfp719, Zfp729a, Zfp729b, Zfp738, Zfp74, Zfp740, Zfp746, Zfp747, Zfp747l1, Zfp748, Zfp750, Zfp758,
Zfp759, Zfp760, Zfp763, Zfp764, Zfp764l1, Zfp768, Zfp770, Zfp771, Zfp772, Zfp773, Zfp775, Zfp777, Zfp78, Zfp780b, Zfp784, Zfp786, Zfp787, Zfp788, Zfp790, Zfp791, Zfp799, Zfp800, Zfp804a, Zfp804b, Zfp808,
Zfp809, Zfp81, Zfp810, Zfp811, Zfp819, Zfp82, Zfp820, Zfp821, Zfp825, Zfp827, Zfp830, Zfp831, Zfp839, Zfp84, Zfp846, Zfp85, Zfp850, Zfp853, Zfp865, Zfp866, Zfp867, Zfp868, Zfp87, Zfp871, Zfp872,
Zfp874a, Zfp874b, Zfp879, Zfp882, Zfp9, Zfp90, Zfp91, Zfp92, Zfp93, Zfp930, Zfp932, Zfp933, Zfp935, Zfp936, Zfp937, Zfp938, Zfp94, Zfp940, Zfp941, Zfp942, Zfp943, Zfp944, Zfp945, Zfp946, Zfp947,
Zfp948, Zfp949, Zfp950, Zfp951, Zfp952, Zfp953, Zfp954, Zfp956, Zfp957, Zfp958, Zfp959, Zfp960, Zfp961, Zfp963, Zfp964, Zfp971, Zfp972, Zfp974, Zfp975, Zfp976, Zfp977, Zfp980, Zfp981, Zfp982, Zfp983,
Zfp984, Zfp985, Zfp988, Zfp989, Zfp990, Zfp994, Zfp995, Zfp998, Zfpl1, Zfpm1, Zfpm2, Zfr, Zfr2, Zfx, Zfyve1, Zfyve16, Zfyve19, Zfyve21, Zfyve26, Zfyve27, Zfyve28, Zfyve9, Zglp1, Zgpat, Zgrf1,
Zhx1, Zhx2, Zhx3, Zic1, Zic3, Zic4, Zic5, Zik1, Zim1, Zkscan1, Zkscan14, Zkscan16, Zkscan17, Zkscan2, Zkscan3, Zkscan4, Zkscan5, Zkscan6, Zkscan8, Zmat1, Zmat2, Zmat3, Zmat4, Zmat5, Zmiz1,
Zmiz2, Zmpste24, Zmym1, Zmym2, Zmym3, Zmym4, Zmym5, Zmym6, Zmynd10, Zmynd11, Zmynd12, Zmynd15, Zmynd19, Zmynd8, Znfx1, Zng1, Znhit1, Znhit2, Znhit3, Znhit6, Znrd2, Znrf1, Znrf2, Znrf3, Znrf4,
Zp1, Zp2, Zp3, Zpbp, Zpbp2, Zpld1, Zpld2, Zpr1, Zranb1, Zranb2, Zranb3, Zrsr2, Zrsr2-ps1, Zscan10, Zscan12, Zscan2, Zscan20, Zscan21, Zscan22, Zscan25, Zscan26, Zscan29, Zscan4d, Zscan5b, Zswim1,
Zswim2, Zswim3, Zswim4, Zswim5, Zswim6, Zswim7, Zswim8, Zswim9, Zup1, Zw10, Zwilch, Zwint, Zxdc, Zyg11a, Zyg11b, Zyx, Zzef1, Zzz3
